Organism: Homo sapiens
Source: ChEA3 tissue library, ovary
Content: genes co-expressed with the factor in samples of this tissue

Co-expressed genes (300):
DNAJB14, SHOC2, ATP10D, PAM, USP47, WWC2, PJA2, MICU3, HIF1A, RHOBTB1, TRPC1, SOCS5, ZFYVE16, FAM135A, IBTK, FHIP2A, TRAPPC11, COL4A1, WASHC4, TMX3, GNS, SPART, CASD1, TTC3, LEPR,
ZDHHC2, BNIP3L, TRAK2, JADE1, SERINC1, ULK2, BBS7, RAB8B, ARHGAP12, PCGF5, RAP1GDS1, RHOT1, PHF10, SERPINE2, FAT1, DMXL1, FAM199X, MIB1, KTN1, EXOC5, REEP3, TRIP11, IDE, P4HA1, ABCD3,
TRIP12, ITGAV, SMARCAD1, LACC1, EDEM1, RAB3GAP2, ADAM10, MTMR9, CARMIL1, ITGB1, KAT2B, SLC2A13, ZNF189, MTMR6, LCORL, TMTC3, PRKAR1A, MINDY3, SEC23A, GSTCD, RNF6, HPS5, GINM1, AGTPBP1, MAN2A1,
FBXL4, UFSP2, ATAD1, MAP3K5, KLHL13, MICU2, SLC30A9, OCRL, TMED5, PIGN, CSGALNACT1, P3H2, VEZT, VCAN, RWDD4, EXOC6B, ZMYND11, TTBK2, BICC1, ROCK2, CRYBG3, ME2, USO1, FAM114A2, TRAPPC8,
UBE2Q2, ZBTB1, MANEA, ARRDC4, DSE, AFF4, ANKIB1, ACBD5, SGCB, DENND4C, COBLL1, UBR3, NHLRC2, SEMA3C, EDEM3, GALNT7, AK4, PGAP1, PRKD1, PIKFYVE, ABCC4, GNAQ, CHST3, SWT1, ANO6,
SSX2IP, BBS12, IGFBP7, ETAA1, IMPACT, UBR1, AP1S2, FER, ZDHHC17, DCAF6, SETX, PURG, CDC14B, COG6, AKAP11, CEP120, MKLN1, SCARB2, BCKDHB, GLG1, ITFG1, PLS3, DYNLT3, KCTD3, LCA5,
AK5, GSTA4, NEK7, SH3GLB1, IFT88, PTBP3, SUPT20H, UNC13B, STRADB, CFAP97, SECISBP2L, SRGN, ACSL4, KIAA0232, RP11-113D6.10, SEPTIN2, SIRT1, AIDA, TLCD4, PLA2R1, GASK1B, TP53BP1, SEPTIN11, FRYL, INVS,
GLRB, SOCS6, QKI, MTMR2, MYO9A, IRAK3, SLC9D1, USP15, BLTP1, FHOD3, FKTN, ATP2C1, HCFC2, TNKS, ERO1B, ITM2B, SCAMP1, NCOA4, DNER, EDIL3, CEP97, UBA6, BMPR1A, IFNWP19, EXOC1,
CDC50A, YME1L1, LIG4, ZNF84, HLTF, TMED7-TICAM2, TMEM245, TRPC6, COL4A2, BAZ1B, MYO1B, DOCK1, PTPRM, ADAM9, FBXO30, GBE1, CNST, FECH, AZI2, RIC1, ZNF451, HNRNPLL, TMX4, SCIN, NEBL,
MAN1A2, SLC39A10, ARL5B, GALNT11, ACOT9, ALCAM, CYP51A1P2, KIF21A, ATF6, SPAG9, ACO1, GLS, HSD17B4, DKK3, PCNX1, WDR35, TLCD4-RWDD3, HS2ST1, ARHGAP24, ZNF654, TPP2, MTNAP1, MEX3C, SNX10, MAPK1,
ATP8A1, SLF2, SLC16A4, ARB2A, CD24, BLTP3B, SLK, GRB14, RPL7AP28, CLTC, HPSE, AASS, CTBS, NXPE3, PTPRK, CTB-50E14.5, PTAR1, CDC42BPA, ABHD5, RUFY2, LANCL1, TRMT1L, COPS4, CTD-2331H12.5, ENTPD7,
MATCAP2, GALNT1, LIN54, SOS2, AP3M1, RECK, RNF14, PANK3, TFAP2B, PSD3, STAM2, SLC46A3, MIA3, STX2, MOXD1, SNX13, RALGAPA1, SGTB, CUL2, TBK1, ZNF727, WAPL, RAB18, CHRM3, KIDINS220

Transcription factor: ZNF25 (zinc finger protein 25)
